# ZNF414 (zinc finger protein 414)

Organism: Homo sapiens
Source: DoRothEA, low-confidence levels D and E
Confidence scale: A (highest, curated) to E (lowest, predicted from motifs or co-expression)

Confidence E, positive mode of regulation (737):
BRF1 LRP3 PLEKHJ1 LLGL1 CCDC85B EVI5L PMPCA HCFC1R1 CISD3 ZNF628 ZNF580 SH3GLB1 NCKAP1 TARS2 CCDC106 KCTD13 ARIH2OS SSNA1 FKBP8 SMARCB1 RANBP1 ZNF335 NECAB3 ALKBH7 PIN1
GSS CABIN1 NDUFS6 FBRSL1 TCEA2 AIP DUT ESS2 DDX41 PAXX ATAT1 TIMM13 AP5S1 NELFE EMC10 NPRL3 ARL5A MAN1A1 MVB12A SNRPA ATG10 DHRS4 ROMO1 NDUFAF3 TEDC1
B3GAT3 TMEM203 ALDH16A1 FBXW9 RBM42 TTC36 CCDC22 RBX1 SIVA1 CLN6 ASCC2 ARFRP1 XRCC1 P2RX6 SCNN1D ARL16 BCL7C JMJD8 ANKRD54 TMEM39B ABCB8 TTLL1 PRKAR1B MCRIP2 TCTA
TSLIG3C FLYWCH2 TMEM80 DNAJC4 CFAP410 REX1BD TMEM175 INO80E FBXW5 CUTA TYSND1 FUZ DENND6B SPHK2 TTC31 ZNF428 PYCR3 ZDHHC1 ADCK5 RECQL4 EVA1B BTBD2 TIMM17B SMPD4 TRAPPC1
ANKS3 BTBD6 TSC2 MTA1 SLC66A1 FAAH RPUSD1 CLEC11A DRG2 PEX39 TAF10 GSTZ1 LIN7B NPEPL1 SOCS4 OXLD1 CHMP1A SLC25A45 PMVK QTRT1 CAPN10 MRPS34 IDH3B PCIF1 USF2
RCC1L YIPF2 CDC37 ELP6 DCTN3 TMEM205 PARP10 ZNF837 RFXANK NDUFS8 MUTYH RTL8C MBD6 DYNC2I2 HAUS5 TMEM161A ALKBH4 ITPA ELP5 FNDC3B ULK3 CUL7 TUBGCP2 TRAPPC6A DNAJC17
RALY BICRA ZFP41 SARS2 RNF25 LAGE3 NRL IGFALS CAVIN3 SCAMP4 DDAH2 REV3L TSPO C1QTNF4 PGAP3 PEMT H1-10 BBLN ROCK2 CTU1 MAP2K2 SELENOH ERCC1 ITFG2 ERCC3
ACD MXD4 TAB1 ZNF784 MRPL2 RPS19BP1 NUDT22 AP5Z1 PRSS36 ZFPM1 FLYWCH1 GLI4 NOP53 WDR25 RASSF7 FIZ1 MCRIP1 CPTP GPAA1 SPPL2B VAC14 PKN1 TMEM223 CCDC124 PAK4
CDPF1 CHTF18 RPL28 SPATC1L GALT AP4M1 TMEM259 TRMT2A UBQLN1 APRT COA3 MAP2K7 ZNF358 ISOC2 TRADD DHPS RAB11B FAAP20 RFX1 MRPL55 HIPK3 FBXL19 NDUFS7 ASPSCR1 HYI
SLC2A4RG NUDT14 SAC3D1 TRAPPC12 FOXRED1 UROS MIB2 RABEP2 CC2D1A ZNF517 HSD11B1L SNRPC TRIR TAFAZZIN OGFOD3 SH3GLB2 BORCS8 ARHGAP33 POLL TKFC NSUN5 CXXC1 ACBD6 ARSA PGLS
SWSAP1 CSTPP1 ERI3 COMTD1 BRAT1 POLR2I C11orf68 PICK1 ATP5MC2 UQCC3 TMEM134 MRPL28 SKIC8 SCAF1 FAM53A CLBA1 SUGP1 DGCR6L ARAF PRPF31 USP32 THOP1 COMT TMEM218 BAD
JOSD2 FBXL15 DUS3L GTF3C5 KLHDC9 DEAF1 DTYMK TMEM238 NELFB MAN1B1 MOSPD3 TPGS1 SURF1 NTHL1 RAB40B TMEM129 CACTIN BABAM1 VPS9D1 SLC49A3 FAM3A SLC25A10 NDUFAF8 COPE U2AF1L4
CCDC12 AAMP COMMD7 GAA MRPL54 ZBTB48 NOSIP NUDT16L1 CHCHD5 SMIM29 ZNF771 PSMG3 ATP13A3 SURF2 ARMC6 HGH1 RNF167 ANTKMT TUSC2 ARFGAP1 PRR22 CAPS PPP1R16A MTG2 C19orf48P
MRPL57 NME4 PRRT3 MRPL41 LRRC75B MMP23B ZNF775 FIS1 EDF1 GUK1 AKT1S1 ZNF511 LZTR1 PDF C1orf122 DNPH1 CHCHD6 NOXA1 MLST8 SF3B5 DIS3L2 TSPOAP1 USE1 ZNF444 TMEM18
PTPN23 NUDT1 SDHAF1 EIF3G NDUFV1 GIPC1 PRR14 AHCYL1 ANAPC2 TARBP2 LHPP TFPT MMAB CRIP1 TSR3 DXO TELO2 FBXL9P SSBP4 KATNB1 MPG AKR7A2 PIDD1 ADAMTS13 UCKL1
LYRM9 AMDHD2 RBCK1 JUND PIH1D1 HMG20B TBL3 CCER2 PUSL1 SIRT3 XAB2 RNPEP RHOT2 TMEM141 KLHL22 NCAPH2 B9D1 FRS3 MAP1LC3A STX10 RBFA TSNARE1 MZT2B FARS2 PEX10
CCS BCL2L12 C1orf159 NAXE YDJC CHMP6 COMMD1 CTBP1 RFNG TMCO4 PIGQ LSM4 MPND SLC35H1 HINT2 RPS15 COQ4 MICOS13 FCSK ZNF579 STOML1 G6PC3 TMEM256 UNK HDDC3
MACROD1 GRN TBC1D22A ERAL1 SLC25A26 PTRHD1 COMMD3 ACSL4 PPOX TAX1BP3 ANKRD39 ATP5F1D FPGS PHPT1 PPIL2 ATP11B GHDC DUS1L PMF1 RABAC1 CYSRT1 FNTB TUT1 FIBP ZNF205
FASTK PRKRIP1 TRIP6 ROGDI TMEM86B SCRN2 MIF GADD45GIP1 DPP7 MTHFSD PPP2R1A MRPS21 ARF5 YJU2 ZNF653 IRF2BP1 PTGES2 NDUFA11 TMEM8B UROD CEP131 SYMPK DGCR2 PPP1R15B TAPBPL
B3GALT6 SMARCAL1 ECSIT RNH1 FAAP100 TBC1D17 ADAT3 ATF6B NUBP2 YIPF3 TMEM222 CHLSN IDH3G OTUB1 STK11 DCAF15 SLC33A2 DBNL NAA38 NELFA BORCS6 SLC39A3 ZNRD2 SCAND1 VPS51
MCAT ERCC2 STK25 TRPT1 CRACR2B VPS52 MBLAC1 MAP3K11 L3MBTL2 ZNF282 ALKBH3 ACAP3 UBTF WDR18 MRPL12 GFER DALRD3 ZNF770 IDUA C8orf58 MZT2A LAMTOR1 TMUB2 SNAPC4 RNF187
WDR83OS SIRT6 TJAP1 RAB40C PEX14 RPS6KB2 DYRK1B RNF126 TMUB1 VPS28 C2orf81 MECR POP5 METTL26 ABHD17A THAP7 ZBTB17 BBS5 SHARPIN TRAPPC9 ZNF575 MGMT ZNF213 CENPT CIAO3
TAF6L EIPR1 PARP3 PNKP GGA1 TMEM160 ADAM9 C19orf47 TRAPPC2L RABL6 NAGPA CZIB ERMARD TOE1 NDUFB7 GRHPR FZR1 MCRS1 ACSF3 ZBTB45 ZNF500 NFYC WDR13 EEFSEC TXNRD2
INO80C ARL2 NDUFA3 LAMTOR4 CBY1 WDR24 RANBP3 CPD GPS1 LSM3 SPNS1 PPP1R12C HRAS CLDND2 SNRNP35 UBA7 PPP1R35 NMRAL1 C6orf136 COPS7A FMC1 HSPBP1 INTS1 MED11 DOHH
CARS2 LMF2 TRMT61A NT5C PPP1R37 PEX11G MZF1 CRIPAK PAK2 RPUSD3 ACTR1B B4GALT7 MRPS26 NOC4L MRPL23 INAFM1 LMF1 BCS1L INTS15 CCDC61 ELOB R3HCC1 E4F1 PPDPF PNPLA2
DECR2 MIIP FAHD2B MAD1L1 RHBDD3 CTDSP1 POLRMT TMEM42 RAB1B RING1 LRFN4 METTL25B ZNF524 ABHD11 HSD17B8 GNPTG VPS33B SPACA9 STUB1 MKS1 ADISSP C1orf35 FAM234A TMEM143 C8orf82
ZNF688 DHRS12 RPL13 MRPL11 MRPL21 TADA3 ZNF865 IFT27 C16orf86 EMC9 ZNF341 IPO7 UBXN11 FDXR BOLA1 EHMT2 PTOV1 ADCK1 FBXL6 IL17RC POLM FGFBP3 ZNHIT1 TBCB GSTK1
UBXN6 KIF22 NME3 ABHD14A ABHD1 GAMT POLR2E COMMD4 YIF1B CSNK2B COX5B BRD9 ENDOV MRPL4 SF3A2 YJU2B ZNF362 PRR12 ARFGAP2 USP9X HES4 SPAG7 TRAPPC5 ZNF787 MUS81
DPM3 DNAJC30 ZC3H4 MYG1 COMMD5 FAM174C ACAD9 RABGGTA UNC93B1 BHLHE40 ARMC5 KDM8 HACL2 NDUFA13 DMAP1 HIGD2A SMYD5 GGACT TMEM17 HYAL1 ATP13A1 TMEM14B C10orf143 BLOC1S1 URM1
METAP1D ZNF316 NAT14 RECQL5 MRPL43 SH2B1 TMEM234 MED16 PPCDC LRRC14 PRMT7 VMA22
